gap junction channel activity
Mus musculus, Gene Ontology annotations

A wide pore channel activity that enables a direct cytoplasmic connection from one cell to an adjacent cell. The gap junction can pass large solutes as well as electrical signals between cells. Gap junctions consist of two gap junction hemi-channels, or connexons, one contributed by each membrane through which the gap junction passes.

Identifier: GO:0005243
Synonyms: innexin channel activity
Parent terms: is a wide pore channel activity
Child terms with annotated genes: gap junction hemi-channel activity (4); gap junction channel activity involved in cell communication by electrical coupling (7)
Aspect: molecular function
Evidence codes: IBA biological aspect of ancestor; IDA direct assay; IEA electronic annotation; IMP mutant phenotype; ISA sequence alignment; ISO sequence orthology; ISS sequence or structural similarity

Genes annotated directly (11):
- Gjb6 (gap junction protein, beta 6): enables, IBA; IEA; ISO
- Gjc2 (gap junction protein, gamma 2): enables, IDA PMID:11160382; IBA
- Gja1 (gap junction protein, alpha 1): enables, IDA PMID:11397787; IDA (occurs in astrocyte) PMID:15084279; IMP PMID:29366904; IBA; 2 more
- Gjc1 (gap junction protein, gamma 1): enables, IBA; ISO
- Gjb4 (gap junction protein, beta 4): enables, IDA PMID:15692151; IEA; IBA
- Gjb2 (gap junction protein, beta 2): enables, IDA PMID:15692151; IBA; ISO; IEA
- Gja3 (gap junction protein, alpha 3): enables, IEA; IBA; ISO
- Gja8 (gap junction protein, alpha 8): contributes to, ISO | enables, ISS; IBA; IEA; ISO
- Gjb1 (gap junction protein, beta 1): enables, IBA; ISO
- Gja10 (gap junction protein, alpha 10): enables, IDA PMID:10329667; IBA
- Gjc3 (gap junction protein, gamma 3): enables, IBA; ISA PMID:11501764

Genes annotated directly: enables, IBA (7):
Gjb3, Gja4, Gjb5, Gjd4, Gja6, Gje1, Gjd2

Genes annotated directly: enables, ISO; IEA (4):
Panx2, Gjd3, Panx1, Gja5

Further genes annotated to more specific terms (1):
Panx3
